Organism: Homo sapiens
Source: Rat Genome Database disease ontology annotations
Evidence codes: EXP inferred from experiment; IAGP association of genotype and phenotype

Genes annotated directly (3):
- F2 (coagulation factor II, thrombin): EXP from CTD PMID:12269725
- F9 (coagulation factor IX): IAGP from ClinVar PMID:19846852
- MTHFR (methylenetetrahydrofolate reductase): EXP from CTD PMID:18941937

Shown not to apply (1):
- GPX3 (glutathione peroxidase 3): no association, IAGP PMID:20946167

Further genes annotated to more specific terms (3):
F5, PLAU, PROS1

Disease: intracranial sinus thrombosis
Formation or presence of a blood clot (THROMBUS) in the CRANIAL SINUSES, large endothelium-lined venous channels situated within the SKULL. Intracranial sinuses, also called cranial venous sinuses, include the superior sagittal, cavernous, lateral, petrous sinuses, and many others. Cranial sinus thrombosis can lead to severe HEADACHE; SEIZURE; and other neurological defects.
Identifier: DOID:3572
Synonyms: cerebral sinovenous thrombosis; Cranial Sinus Thromboses; Cranial Sinus Thrombosis; Cranial Venous Sinus Thrombosis; CSVT; Intracranial Sinus Thrombophlebitis
Parent terms: is a intracranial thrombosis
Child terms with annotated genes: sagittal sinus thrombosis (3)
